Organism: Drosophila melanogaster
Source: FlyEnrichr library GO Biological Process GeneRIF
Set type: genes linked to the term through PubMed papers that mention both

Genes (11):
Cul3 dl dsh frtz gcl Myc Nos Ptth tor trk tsl

Gene set: torso signaling pathway (GO:0008293)
